CTD Gene-Disease Associations
Organism: Homo sapiens
Source: Harmonizome
Disease-gene interactions from manually curated literature

## Holoprosencephaly 6
Genes: HPE6

## Microphthalmia, syndromic 2
Genes: BCOR

## LIG4 Syndrome
A combined T cell and B cell immunodeficiency that is caused by a mutatino in the LIG4 gene, a DNA ligase, encoding a protein essential for V(D)J recombination and DNA double-strand break (DSB) repair through nonhomologous end joining (NHEJ). Patients present with immunodeficiency and developmental and growth delay. (Human Disease Ontology, DOID_0060021)
Genes: LIG4

## Leukoplakia, Oral
Genes: PTGS2

## Mucopolysaccharidosis VII
A mucopolysaccharidosis characterized by a deficiency of the lysosomal enzyme beta-glucuronidase resulting in the inability to degrade glucuronic acid-containing glycosaminoglycans. (Human Disease Ontology, DOID_12803)
Genes: GUSB

## Marfan Syndrome
OMIM mapping confirmed by DO. [SN]. (Human Disease Ontology, DOID_14323)
Genes: FBN1, MMP9, MMP2, TGFBR2

## Chorioamnionitis
A placenta disease that is an inflammation of the fetal membranes (amnion and chorion) due to a bacterial infection. (Human Disease Ontology, DOID_0050697)
Genes: IL1A

## Trigeminal Neuralgia
OMIM mapping confirmed by DO. [LS]. (Human Disease Ontology, DOID_12098)
Genes: ABCB1, CYP1A2

## Rett Syndrome
A pervasive developmental disease that is a neurological and developmental disorder that mostly occurs in females and is caused_by a mutation on the MECP2 gene on the X chromosome. Infants with Rett syndrome seem to grow and develop normally at first, but then stop developing and even lose skills and abilities. (Human Disease Ontology, DOID_1206)
Genes: EGR2, MECP2, CDKL5

## Dystransthyretinemic Euthyroidal Hyperthyroxinemia
Genes: TTR

## Piebaldism
OMIM mapping confirmed by DO. [SN]. (Human Disease Ontology, DOID_3263)
Genes: SNAI2, KIT

## Adenomatous Polyps
Genes: DEFA5, APC

## Spinocerebellar ataxia 25
Genes: PNPT1

## Hyperkeratosis, Epidermolytic
Genes: ERCC2, KRT1, KRT10, GJB3, GJB4

## FRONTONASAL DYSPLASIA 2
Genes: ALX4

## Arteriovenous Malformations
Genes: RASA1

## Kyphosis
Exaggerated anterior convexity of the thoracic vertebral column. (Human Phenotype Ontology, HP_0002808)
Genes: PLOD1, PARP1, SLC39A13, SLC26A2, LTBP3

## Ankylosis
Ankylosis is a arthropathy where there is a stiffness of a joint, the result of injury or disease. The rigidity may be complete or partial and may be due to inflammation of the tendinous or muscular structures outside the joint or of the tissues of the joint itself. (Human Disease Ontology, DOID_227)
Genes: FGFR2

## Thymoma
A thymus cancer that derives_from epithelial cells located_in the thymus. The tumor cells in a thymoma look similar to the normal cells of the thymus, grow slowly, and rarely spread beyond the thymus. (Human Disease Ontology, DOID_3275)
Genes: BAP1, TP53, CYLD, CDKN2A, PBRM1

## Lymphohistiocytosis, Hemophagocytic
Genes: HPLH1

## Hypokalemic Periodic Paralysis
OMIM mapping confirmed by DO. [SN]. (Human Disease Ontology, DOID_14452)
Genes: SCN4A, CACNA1S

## Spastic paraplegia 17
Genes: BSCL2

## MIRROR MOVEMENTS 1
Genes: DCC

## Currarino triad
Genes: PCSK5, MNX1

## Delayed Emergence from Anesthesia
Genes: ZFAND6, BTBD1, GABRA4

## Intestinal Polyposis
The presence of multiple polyps in the intestine. (Human Phenotype Ontology, HP_0200008)
Genes: STK11

## Retinitis Pigmentosa 35
Genes: SEMA4A

## NEPHRONOPHTHISIS 11
Genes: TMEM67

## Marles Greenberg Persaud syndrome
Genes: FREM1

## Paraplegia
Genes: SPG7, CASP3, BCL2, BAX, PRL, FAS

